# NONMMUG014169

Organism: Mus musculus
Source: miEAA, NPInter mature

microRNAs (10):
- mmu-miR-147-3p
- mmu-miR-186-5p
- mmu-miR-210-3p
- mmu-miR-216a-5p
- mmu-miR-216b-5p
- mmu-miR-28a-5p
- mmu-miR-491-5p
- mmu-miR-582-5p
- mmu-miR-7003-5p
- mmu-miR-708-5p
